Organism: Homo sapiens
Source: Harmonizome dataset GO Biological Process Annotations 2015
Set type: biological process

Genes (5):
COL11A2 FOXE1 SOX11 TBX1 TSHZ1

Set: soft palate development
The biological process whose specific outcome is the progression of the soft palate from an initial condition to its mature state. This process begins with the formation of the structure and ends with the mature structure, whatever form that may be including its natural destruction. The soft palate is the posterior portion of the palate extending from the posterior edge of the hard palate. (Gene Ontology, GO_0060023)
Link: http://amigo.geneontology.org/amigo/term/GO:0060023
